# RU-43044

Organism: Homo sapiens
Source: Probes & Drugs

Targets (5):
- AR (androgen receptor): biochemical pActivity 5.19
- NR3C1 (nuclear receptor subfamily 3 group C member 1): biochemical pActivity 7.99
- NR3C2 (nuclear receptor subfamily 3 group C member 2): biochemical pActivity 5.2
- PGR (progesterone receptor): biochemical pActivity 5.62
- UL48: biochemical pActivity 8.15
